Transcription factor: ATF2 (activating transcription factor 2)
Species: Homo sapiens
Database: DoRothEA
Confidence scale: A (highest, curated) to E (lowest, predicted from motifs or co-expression)

Confidence A, negative mode of regulation (2):
NOS3, TGFB2

Confidence A, positive mode of regulation (22):
PCK1, CYP11B2, FN1, JUN, DUSP1, CCND1, PCK2, CYP11B1, PTGS2, TNF, NR4A2, IMPDH2, FOS, CDKN1A, APOC3, IFNB1, IFNG, RB1, ATF3, INS, MMP2, PLAT
